Set: regulation of hematopoietic stem cell migration (GO:2000471)
Species: Danio rerio
Database: FishEnrichr library GO Biological Process GeneRIF
Set type: genes linked to the term through PubMed papers that mention both

Genes (10):
- cnr2 (cannabinoid receptor 2)
- mmp2 (matrix metallopeptidase 2)
- selp (selectin P)
- tal1 (T-cell acute lymphocytic leukemia 1)
- mmp9 (matrix metallopeptidase 9)
- haus3 (HAUS augmin like complex subunit 3)
- znf574 (zinc finger protein 574)
- cxcl12a (C-X-C motif chemokine ligand 12a)
- csf3r (colony stimulating factor 3 receptor)
- csf3a (colony stimulating factor 3 (granulocyte) a)
